ribosomal small subunit biogenesis
Homo sapiens, miEAA, miRPathDB GO Biological process mature

microRNAs (4):
- hsa-miR-652-3p
- hsa-miR-99a-5p
- hsa-miR-100-5p
- hsa-miR-16-5p
